Disease: non-syndromic X-linked intellectual disability 107
Species: Mus musculus
Database: Alliance of Genome Resources disease annotations
Description: A non-syndromic X-linked intellectual disability characterized by mild to moderate intellectual disability that has material basis in heterozygous or hemizygous mutation in CXorf56 on chromosome Xq24.
Identifier: DOID:0112054
Synonyms: INTELLECTUAL DISABILITY, X-LINKED 107; MRX107; XLID107; X-linked intellectual developmental disorder 107; X-linked mental retardation 107
Parent terms: is a non-syndromic X-linked intellectual disability; is a X-linked dominant disease
Evidence codes: IEA electronic annotation

Associated genes (1):
- Steep1 (STING1 ER exit protein 1): implicated via orthology, IEA based on STEEP1 (Hsa)
